histone deacetylase binding (GO:0042826)
Caenorhabditis elegans, WormEnrichr library Coexpression Predicted GO Molecular Function 2018

Set type: genes predicted for the term from their co-expression with genes already linked to it

Genes (78):
sld-5, Y105C5A.1, F14B4.1, cam-1, let-418, epg-7, ldb-1, set-16, nrde-3, grdn-1, cec-4, syd-2, goa-1, sop-2, cdl-1, epc-1, cfz-2, chd-3, hst-6, ebax-1, ubc-3, tba-1, swan-1, ceh-38, dsh-1,
exc-4, dhhc-1, mec-8, cht-1, flh-2, pri-1, cst-1, gldi-4, wnk-1, sex-1, pbrm-1, htz-1, C56E6.2, cdc-25.2, cbp-1, sel-12, dpff-1, zen-4, let-526, inx-2, alg-2, src-1, hlh-2, cdc-14, pqn-80,
lsy-2, sms-2, nono-1, arf-1, ztf-11, hmg-1.2, ceh-27, mbk-2, pha-4, cyd-1, let-19, ham-3, eya-1, lsy-12, inx-3, peli-1, hmp-1, asd-1, ceh-20, dpy-27, cya-1, cpf-2, wrm-1, his-72, unc-37,
fox-1, egl-27, klp-20
